# GOBP_VIRAL_GENE_EXPRESSION

Organism: Homo sapiens
Source: MSigDB 2026.2.Hs, GO biological process

viral gene expression

Members (64):
PARP10 FURIN USF2 ST3GAL1 SPCS3 EIF3L EDEM2 ST3GAL4 PCBP2 EIF3G DHX9 EIF3D MGAT2 ST3GAL3 CCNT2 MGAT4C SP100 MGAT4A ST6GALNAC3 ATG5 USF1 EIF3B PARP9 GTF2B SSB
FUT8 CSDE1 EIF3F HEXIM1 MGAT1 PARP16 CSNK1A1 TARBP2 GSK3A MDFIC DENR IFITM3 MAN1B1 MON1B ST6GAL1 UBP1 SPCS1 PRMT1 MOGS EIF2AK4 EIF3A SHFL CANX IFIT1 ZFP36
LARP7 MGAT4B GSK3B ST6GALNAC2 PTBP1 EIF2D MCTS1 ST3GAL2 GALNT1 ATG12 RSF1 MAN2A1 ST6GALNAC4 MGAT5

Exact source: GO:0019080
